hypophysis
Danio rerio, ZFIN single-gene phenotypes, by affected structure or process

A compound organ which is an endocrine gland located ventral to the diencephalon and derived from mixed neuroectodermal and non-neuroectodermal origin.

Identifier: ZFA:0000118
Synonyms: pituitary
Parent terms: is a anatomical entity; is a compound organ; part of diencephalon; part of endocrine system
Child terms with annotated genes: neurohypophysis (8); adenohypophysis (22)
Aspect: zebrafish anatomy

Genes whose perturbation gives this phenotype (38):
- fgf3 (fibroblast growth factor 3): (quality) fgf3<t21142/t21142> (TU) ZDB-PUB-060503-2; (quality) fgf3<t24152/t24152> ZDB-PUB-060503-2; (quality) fgf3<t26212/t26212> (TU) ZDB-PUB-060503-2; 1 more
- tesmin (testis expressed metallothionein like protein): (increased amount) tesmin<zf3606/zf3606> (AB) ZDB-PUB-220317-5
- greb1 (growth regulating estrogen receptor binding 1): (decreased amount) greb1<zf1050/zf1050> ZDB-PUB-170614-5; (decreased size) greb1<zf1050/zf1050> ZDB-PUB-170614-5
- insrb (insulin receptor b): (increased amount) insrb<ihb358/ihb358> ZDB-PUB-180120-11
- eya1 (EYA transcriptional coactivator and phosphatase 1): (quality) eya1<t22744/t22744> ZDB-PUB-060503-2
- prop1 (PROP paired-like homeobox 1): (disorganized) WT + MO1-prop1 ZDB-PUB-110317-14
- agrp (agouti related neuropeptide): (decreased amount) agrp<vu623/vu623> ZDB-PUB-230223-33
- noto (notochord homeobox): (increased size) noto<n1/n1> ZDB-PUB-980205-18; (cell increased amount) noto<n1/n1> ZDB-PUB-980205-18
- lepr (leptin receptor): (decreased amount) lepr<sa12953/sa12953> ZDB-PUB-220210-10
- gh1 (growth hormone 1): (decreased amount) gh1<umo9/umo9> (AB) ZDB-PUB-190123-5; (decreased amount) gh1<umo8/umo8> (AB) ZDB-PUB-190123-5
- esr1 (estrogen receptor 1): (decreased amount) esr1<zf2164/zf2164> ZDB-PUB-181016-10
- cyp2r1 (cytochrome P450 family 2 subfamily R member 1): (increased amount) cyp2r1<ihb153/ihb153> ZDB-PUB-170518-1
- thrab (thyroid hormone receptor alpha b): (decreased amount) thrab<nci104/nci104> ZDB-PUB-200119-3; (absent) thrab<nci104/nci104> ZDB-PUB-200119-3
- thraa (thyroid hormone receptor alpha a): (increased distribution) AB + MO4-thraa ZDB-PUB-160124-1; (increased amount) AB + MO4-thraa ZDB-PUB-160124-1; (cell decreased volume) AB + MO4-thraa ZDB-PUB-160124-1
- cyp17a2 (cytochrome P450, family 17, subfamily A, polypeptide 2): (increased amount) cyp17a2<zf3680/zf3680> (AB) ZDB-PUB-220624-2
- scg2a (secretogranin II a): (absent) scg2a<ihb601/ihb601> (AB) ZDB-PUB-180515-9
- lhx4 (LIM homeobox 4): (decreased amount) lhx4<tlv12/tlv12> ZDB-PUB-240713-24; (decreased amount) lhx4<tlv12/tlv12>; hjr3Tg/+ ZDB-PUB-240713-24; (decreased amount) lhx4<tlv12/tlv12>; zf44Tg/+ ZDB-PUB-240713-24
- tpo (thyroid peroxidase): (increased amount) tpo<zf3605/zf3605> (TU) ZDB-PUB-220405-2; (increased distribution) tpo<zf3605/zf3605> (TU) ZDB-PUB-220405-2
- duoxa (dual oxidase maturation factor): (increased amount) duox2<ulb5/ulb5>; ulb4Tg ZDB-PUB-191106-8
- slco1c1 (solute carrier organic anion transporter family, member 1C1): (increased amount) slco1c1<biu16/biu16> ZDB-PUB-191206-10; (increased distribution) slco1c1<biu16/biu16> ZDB-PUB-191206-10
- glis3 (GLIS family zinc finger 3): (increased distribution) AB + MO2-glis3 ZDB-PUB-191206-9; (increased amount) AB + MO2-glis3 ZDB-PUB-191206-9
- dio2 (iodothyronine deiodinase 2): (increased amount) dio2<lv1/lv1> ZDB-PUB-160902-11; (increased amount) dio2<lv2/lv2> ZDB-PUB-160902-11
- pou1f1 (POU class 1 homeobox 1): (quality) pou1f1<t21379/t21379> ZDB-PUB-060503-2; (quality) pou1f1<t22072/t22072> ZDB-PUB-060503-2
- leap2 (liver-expressed antimicrobial peptide 2): (increased distribution) leap2<wmu4/wmu4> ZDB-PUB-241001-5
- asip2b (agouti signaling protein, nonagouti homolog (mouse) 2b): (absent) asip2b<tlv07/tlv07> ZDB-PUB-190611-2; (decreased amount) asip2b<tlv07/tlv07> ZDB-PUB-190611-2
- cyp11a1.2 (cytochrome P450 family 11 subfamily A member 1, tandem duplicate 2): (increased amount) cyp11a1.2<sh565/sh565> ZDB-PUB-191108-25
- amh (anti-Mullerian hormone): (male organism increased amount) amh<umo17/umo17> ZDB-PUB-200804-6; (male organism decreased amount) amh<umo17/umo17> ZDB-PUB-200804-6
- pomca (proopiomelanocortin a): (decreased amount) pomca<ihb408/ihb408> (AB) ZDB-PUB-220624-2; (decreased amount) pomca<ihb408/ihb408> ZDB-PUB-190627-11; (decreased amount) pomca<ihb411/ihb411> ZDB-PUB-190627-11; 2 more
- tbx20 (T-box transcription factor 20): (decreased amount) tbx20<la1110/la1110> ZDB-PUB-161215-24
- scg2b (secretogranin II b): (increased amount) scg2b<ihb603/ihb603> (AB) ZDB-PUB-180515-9
- stat5a (signal transducer and activator of transcription 5a): (decreased amount) stat5a<ihb393/ihb393> ZDB-PUB-171219-4
- oxt (oxytocin): (absent) oxt<zf3182/zf3182> ZDB-PUB-190801-8
- ascl1a (achaete-scute family bHLH transcription factor 1a): (quality) ascl1a<t25215/t25215> ZDB-PUB-060503-2
- cyp21a2 (cytochrome P450 family 21 subfamily A member 2): (increased size) cyp21a2<uob2122/uob2122> ZDB-PUB-170923-1
- gpr101 (G protein-coupled receptor 101): (increased size) gpr101<y630/y630> (EKW) ZDB-PUB-201130-10; (increased size) gpr101<y629/y629> (EKW) ZDB-PUB-201130-10
- oxtra (oxytocin receptor a): (vasculature has fewer parts of type blood vessel endothelial cell) s896Tg; y7Tg + MO1-oxtra ZDB-PUB-111027-47
- med12 (mediator complex subunit 12): (increased amount) med12<y82/y82> ZDB-PUB-180314-2; (decreased amount) med12<y82/y82> ZDB-PUB-180314-2
- thrb (thyroid hormone receptor beta): (increased amount) AB + MO4-thrb ZDB-PUB-160124-1; (cell increased volume) AB + MO4-thrb ZDB-PUB-160124-1; (increased distribution) AB + MO4-thrb ZDB-PUB-160124-1

Further genes annotated to more specific terms (19):
arnt, axin1, boc, dmrta2, dzip1, gli1, gli2a, gli2b, hey1, nr3c1, otx2b, rax, robo2, six1b, slit3, tnksb, usp39, vhl, zbtb17
